ZNF211 (zinc finger protein 211)
Homo sapiens, ChEA3 tissue library, brain

Content: genes co-expressed with the factor in samples of this tissue

Co-expressed genes (300):
ZNF736P7Y MS4A1 RP11-748L13.2 KPNA1 MRPS11P1 ENO1P2 CNOT1 ZNF239 KIAA0586 PSEN1 GLYATL1B POM121L14P LRRC19 MTND1P36 NDST2 AC007325.1 RPSAP6 BNIP3P9 NRP2 CTB-85P21.1 PRSS45P RP11-667M19.5 DYRK2 LRRC40 RP11-476B13.2
BCLAF3 BRS3 LUM BNIP3P30 PEX13 CBR4 OR8C1P GUSBP10 AC092646.2 OR2A12 GLYATL1P4 FAM120B ENPP3 PLEKHH2 SLC60A2 LRRC42 RP5-1046G13.2 RP11-619A10.1 NELFCD FGFR1OP2P1 SRSF3 ZSWIM5P2 CEP295 FIGNL1 NFS1
SNX18P26 RP11-592H6.3 SLCO4C1 PRKY ANKRD13D INPP5D FOXN2 TADA1 ANKRD10 ZNF33BP1 RPL31P58 RPS15P9 PRTG ZSCAN30 RCL1 TRAV26-1 SUMO1P2 KRT8P24 SNX25P1 LZTR1 WHAMMP3 RP11-490K7.4 APOBEC3F SAGE1 THOC1
OLFM4 RP11-2J18.1 ZP3RP ZNF8 ZNF883 ADAM17 SCRG1 RP11-350D23.4 DNM1P46 CASP2 DMTF1 MTND6P7 ZNF823 TTC6 STAG3L3 GLRB TMC7 AKR1B15 AKAP13 PARP15 ZNF644 EYA3 HTRA4 TOB1 BRCA2
MRPL53P1 HTN1 CD55 UBE2R2 CBLB GADL1 IGFL4 SCAND3P1 TECRL RP11-212F11.1 AP002962.1 TCF4 RASAL2 LETM2 RP4-635E18.9 HUNK SPDYE21 CNOT2 ERVW-1 PDK1 ATG14 OGA RP11-213G2.3 CCDC57 PELI1
AGBL3 SPDYE18 FGFR1OP2 PLIN5 MTND6P18 MDM4 LDHAL6CP ZNF140 DPYSL2 ITGB3BP FSHR CLEC4E ANKRD20A19P COLEC11 TAS2R40 RP11-526K21.2 EFCAB3 ACSM2B PTPN7 CFAP69 KATNAL2 R3HDML PTPN12 RP11-114G11.3 LINC02898
RDH16 ZNF562 FCF1P5 LGI1 POM121L7P RP11-153M7.3 HEATR4 DDX5 CTD-2554C21.2 NOC3L ZFHX4 SOHLH2 XRRA1 C4BPB POTEC UGT2A1 FAHD2P1 STRADA UQCRHP1 UEVLD RP11-568K15.1 PLCXD2 LECT2 VSTM1 LY75-CD302
CTC-359D24.3 AASS NDUFAF5 TSC1 ADH4 ZNF84 SNX29P2 DDX3Y SLC25A34 ACTG1P10 TCF12 SLC35F1 RP11-16E23.4 PUS7L NXNL2 RNF113A CSNK1A1 EPHA1 ITGB8 AC008072.1 RRN3P2 BEST3 PDPK2P SRGAP2B AL023806.1
RP11-15J10.8 NFKBIZ TMEM41B KCNE4 DENND2D RP11-551L14.8 SRGAP2C RP5-1100E15.4 GOLGA6L22 EIF4E MARCHF3 C3orf62 AL365181.1 CABP4 ACSM2A SHISAL2A POU5F2 PRKD2 C3orf70 SIAH1 DLG5 NBPF10 FAHD2A CASP14 WFDC11
SULT1C5P DUOX2 TBC1D13 CHD9 MARCKS STMN1 PPP1R12A DELEC1 CACNB2 ORC3 ZNF224 ZNF286A RP5-1009N12.1 TMPRSS4 GS1-124K5.2 DYNAP ENAM POGZ CASP10 TEX35 REV3L FBXO36 C2CD4A ARHGEF10 MAPK1IP1L
WSB1 MESTP3 CYSLTR1 LDHC UBA6 RIMKLB ANAPC10P1 GLYATL1P2 SINHCAF TXLNA GSTM2 COP1 NUDT19 ATOSA PATE4 AP006285.1 AP006285.2 TIGD1 FZD7 LA16C-431H6.6 ZBTB10 KLF8 ACOT8 PCDHA4 BNIP3L
CRACR2A SLC36A4 MYOM3 PHIP TCAF2 CCNT1 ORC4 MTND6P12 NBPF14 ABHD12B PDE6A SEC22B TMEM33 RP11-268I9.1 L3HYPDH KCNJ5 SHC4 NAB1 FGD4 GLMN HSD17B2 EPS15P1 HTN3 SYK C9
